# gga-miR-30c-1-3p

Organism: Gallus gallus
Source: miRDB v6.0
Method: targets predicted by MirTarget, scored from 50 to 100; a score above 80 is most likely real

Predicted targets, score 80 to 90 (83):
AADACL4B, ABHD2, ADD2, AFF4, AP3B1, ARF4, ATP6V1A, B3GAT1, BCL9L, BTRC, CCDC124, CDH1, CDR2L, CLDN1, CORO1C, COX6A1, DHRS11, EFNB1, ELFN2, EMX1, EXOC5, FANCI, GATD3AL2, GATSL2, GDI1,
HBS1L, HEYL, HMBOX1, HNF1B, HNRNPU, HOXD11, IDS, IFITM5, IGSF9B, IMPG1, IRS4, KCNMA1, KIF5B, LAMP1, LIN28A, MARCHF6, MEIS1, MFSD11, MRPL51, MRPS7, MTSS1L, NMNAT2, NRP1, NTRK2, OR5AS1,
PDC, PIM3, PLXNA4, RAB3C, RALGAPB, RETREG3, SEC14L1, SLC39A6, SMG7, SORBS1, SOX12, SPATA22, SRA1, SUPT7L, SYNGR1, SYT6, TAB3, TM4SF1a, TMEM229B, TOLLIP, TOM1L2, TRAF2, TRPM3, UBE3A, UPK1B,
VGLL4, XPO6, ZBTB10, ZFP91, ZNF384, ZNF608, ZNRF1, ZYX

Predicted targets, score 90 to 100 (31):
ADAMTS14, ATP1B4, B9D1, CALD1, CBX7, COL4A5, F2RL3, FAM78A, GABRA3, GMIP, IGDCC3, KIAA1958, LIFR, LNP1, MARCHF2, NRG2, NTRK3, PLEKHD1, PRKD3, SDC3, SLC1A4, SLC22A23, SLC25A17, SOGA1, TBLX1,
TCTEX1D2, TENM1, TMEFF2, TSPAN17, XKR6, ZDHHC23

Transcript models since retired from RefSeq, score 80 or more (100):
- XM_015285120
- XM_015288472
- XM_015287333
- XM_015287040
- XM_015277029
- XM_015288186
- XM_015288511
- XM_015278191
- XM_015293430
- XM_015285285
- XM_015279211
- XM_004950820
- XM_015288484
- XM_015288520
- XM_015297928
- XM_004940845
- XM_015288494
- XM_015288470
- XM_015293412
- XM_015279212
- XM_015293437
- XM_420344
- XM_015288488
- XM_015289112
- XM_015287588
- XM_015288510
- XM_015297926
- XM_015301230
- XM_015290241
- XM_015276011
- XM_004934934
- XM_015294875
- XM_015288497
- XM_015287039
- XM_015279946
- XM_015280251
- XM_015288471
- XM_015288338
- XM_015288492
- XM_015288485
- XM_015288476
- XM_004949695
- XM_015280252
- XM_015288495
- XM_015279208
- XM_015285126
- XM_015289101
- XM_015288481
- XM_015302242
- XM_015295407
- XM_015294874
- XM_015297927
- XM_015288333
- XM_015288491
- XM_015293419
- XM_015295291
- XM_015289359
- XM_004940844
- XM_015288508
- XM_015287325
- XM_015288499
- XM_015278535
- XM_015299376
- XM_015288514
- XM_015288496
- XM_015288489
- XM_015288477
- XM_015277771
- XM_015288500
- XM_001233671
- XM_015288482
- XM_015288478
- XM_015280698
- XM_421181
- XM_015288504
- XM_015287041
- XM_015288509
- XM_015297923
- XM_015287331
- XM_015288493
- XM_015287332
- XM_015288518
- XM_015284514
- XM_015273697
- XM_015288473
- NM_001012585
- XM_015288490
- XM_015294701
- XM_015288515
- XM_015288486
- XM_015288487
- XM_015288343
- XM_429708
- XM_015285284
- XM_015278634
- XM_015287334
- XM_015288480
- XM_015288475
- XM_015299087
- XM_015288498
